FAM13A
Homo sapiens, miEAA, NPInter mature

microRNAs (32):
hsa-miR-3179, hsa-miR-519b-3p, hsa-miR-106a-3p, hsa-miR-615-3p, hsa-miR-106b-3p, hsa-miR-4305, hsa-miR-133a-3p, hsa-miR-7-2-3p, hsa-miR-519a-3p, hsa-miR-483-3p, hsa-miR-93-3p, hsa-miR-519d-3p, hsa-miR-519c-3p, hsa-miR-1207-3p, hsa-miR-1282, hsa-miR-20a-3p, hsa-miR-32-3p, hsa-miR-4261, hsa-miR-616-3p, hsa-miR-374a-3p, hsa-miR-2276-3p, hsa-miR-133b, hsa-miR-216a-3p, hsa-miR-885-3p, hsa-miR-1257,
hsa-miR-494-3p, hsa-miR-20b-3p, hsa-miR-1324, hsa-miR-17-3p, hsa-miR-374b-3p, hsa-miR-526b-3p, hsa-miR-10b-3p
